Organism: Homo sapiens
Source: Harmonizome dataset COSMIC Cell Line Gene Mutation Profiles
Set type: cell line
Association: gene-cell line associations by mutation of gene in cell line
Measurement: gene mutation by data aggregation

Genes (625):
NCOA1, GPR87, ARHGAP35, CTNND1, UGT1A3, SLCO1B1, ABCD2, ZNF658, HLA-C, ARSH, ASGR1, OR6N1, HDAC2, ZNF616, RRP12, VIT, ACKR5, EVC2, GTF2E1, ANO4, SH3KBP1, RIOX2, POLR1B, SLITRK3, F13B,
LRTM1, RDH11, NAPSA, TPCN1, TTN, GRIN2A, WDR90, MUC12, RNF213, PRMT8, COL6A6, PDXDC1, SLC6A1, TNFAIP3, POLR2A, ZNF485, GALM, GNB3, RARB, HMGCS1, PIK3R5, DSCAML1, FAF1, MED12L, ATMIN,
EHBP1L1, ABCA10, SLC35E2B, WDR44, TBX3, MRGPRX1, LNX1, ROBO2, IFT38, APOLD1, GRIA3, GPRASP2, SARDH, PMM1, MTCP1, DOC2A, OR8J3, HGF, HAUS6, DYM, CETP, KLHL40, UBE2NL, ZNF676, TUSC3,
NBEA, OR51F1, MGAM, YIPF7, ITIH3, FLNB, PALM2AKAP2, MUC4, VLDLR, AASS, CASS4, KRTAP5-2, RNPEP, SCAF11, LRRK2, SLC9A7, RP1L1, APOB, ZP4, ABTB3, TRMT2A, OR4C13, PSMD13, DNAH2, WDR81,
ITGA8, PRKAR1A, RBM10, SGPP1, NOBOX, EFHC2, CYLC1, NUTM2G, DMAP1, SHROOM4, DISP3, SH2D4B, XRRA1, ZNF451, DNALI1, KRAS, DRP2, PRAMEF2, ARFGEF2, PIGM, SACK1B, UGT1A5, RAP1GAP, BRINP3, SCN4A,
PKHD1L1, MYL1, PLCL1, HACD1, CADM2, AMER1, KIF21B, MYH4, MYH7, ASB14, WDR43, ZNF729, MROH1, KCNA10, BFAR, CEP192, PLD5, NELFCD, TSC22D1, FAM47C, SLC39A14, MARCHF6, LIMK2, PRAG1, STK11,
TBCD, ZNF157, SERHL2, WNK2, EFTUD2, GAL3ST1, POF1B, PTPN22, ADGRB3, ADSL, ZNF852, CYP2F1, VWCE, TNXB, GPR101, ZBTB12, WDR64, JAKMIP1, CCR2, GABBR2, PDE6D, SRGAP3, ULBP2, CDH23, TXNL4B,
ABCA1, CEACAM1, CARD6, MPDZ, FERMT3, SDK2, RASGRF2, JCAD, PIGK, GLP1R, PGBD3, SLC22A2, GPR142, TEX14, H1-4, SOCS3, EPRS1, COL3A1, TGM7, RUBCNL, COL24A1, MACF1, UNC13B, GRM7, HDAC9,
NIN, TMEM35A, HHLA1, NLRC5, MYO7B, TBXT, SLC6A11, NT5E, GLUD2, CDC42BPB, ARHGEF15, PKHD1, KCNB2, SMG6, C8G, SLC2A4, MYCBP2, PIEZO1, OBI1, UGT1A10, FRAS1, RABL6, CDH2, CAPN13, UGT1A9,
SMC3, PDZRN3, GATA4, PCDH10, SLC35D3, SORCS1, NPC1, EPHA5, TRAM1L1, OR2L1P, ZNF329, ZNF83, ANO2, KBTBD8, SPTLC3, DAPK1, OPRM1, CMBL, HYDIN, WDR59, KEAP1, TFAP2D, PRPF3, PAX4, GREB1L,
FRMPD3, RPA4, ABCC11, ZNF287, GMNC, GTF2B, FSHR, DCAF6, TIAM1, SLC26A11, KRR1, SBF1, NTRK1, CKAP2, OR1C1, ARHGAP45, SOSTDC1, DNAAF2, CEP250, PTPRG, CNOT3, SHROOM1, DOT1L, PDCD6IP, STOML3,
MYH3, LAMA1, PROKR1, EPSTI1, ATG2B, ZNF831, WAPL, MC5R, PKM, LINGO2, GZMK, ATR, UGT1A8, TAF9B, ANKRD30A, PRRC1, RAB1B, ADGRL4, HRH1, KLF10, USP9X, NLRP11, SPDEF, CRB2, ADH4,
CYP2A13, PHKG2, ATP8B3, GRB14, PTPA, MAP3K1, INTS2, CDC16, FAM53B, UGT2A1, KCNC2, CORIN, SALL3, TENM1, TTC5, OR10G9, PRSS2, FBXW7, PROX1, PDXDC2P-NPIPB14P, SMCR8, NBN, LAMA2, ARSF, MAP2K3,
VCX2, CDH19, ZNF205, UGT1A4, NAV3, HYAL2, TRPM3, ATP2A3, CNNM1, LHPP, EXD1, MINK1, TRMT112, TTC39C, TGM6, COQ2, DNAH9, KLK6, PRSS42P, IL12RB2, TEX13A, CLEC17A, OR5D3, OR2L3, RNF24,
ZNF496, NISCH, PCLO, CAST, SAA1, SEZ6L, CNTRL, ALKBH6, YLPM1, C4A, ACTR2, LRRC7, CD200R1, FECH, GOLGA5, AADACL4, EXTL1, PCDHA11, OBSCN, ZBTB33, C7, COL5A1, UBE3B, HEPHL1, PSG9,
DCAF8L1, KRT31, CNTNAP4, PLD3, KRT6A, SLC22A25, UGT1A1, ABCA4, OR5AP2, OR2M2, LY6G6F, CCR3, ADAMTSL1, RPS10, DENND6B, PCDHA13, FAM120C, DIP2A, PCK1, IVD, ARAP1, ADAMTSL2, AFDN, ZMYND15, SLC5A7,
ZFP42, SLC35F1, MYO18B, TNK2, TRHDE, POSTN, ALG13, CAMSAP1, BAIAP3, IFT140, AHSG, FMR1NB, NEU4, CNBD1, DDX11, CACNA1I, RBM20, ECM1, MAP10, KSR2, DNAH10, SCIN, UTP20, KMT2C, TSHZ3,
ADIPOQ, SCUBE1, TIPARP, EP400, VPS13C, PDLIM2, ATL2, OR4A15, TRIM64C, SPG7, PLEKHD1, CYP2D6, SHBG, C4B, AHNAK, ZFHX4, DNAH11, ATRIP, SLITRK4, KRT6B, GOLGB1, FAM47A, PDX1, GRM8, IGLL5,
STK38L, ZKSCAN4, DNAJC13, PIF1, CUBN, MFN1, ZNF229, MFAP5, ALDH3B2, MAPK12, BCAN, MAP3K15, LTBP2, CYP3A4, UNC80, LATS2, FCRL3, TRA2B, TGM3, SERPINB4, UGT1A6, TRPV2, KLK13, ABCA12, SENP7,
HECA, CD1A, SLC25A33, LFNG, TXNRD1, TMEM144, ETS2, CELSR3, IFRD2, TAF2, EFCAB11, STYXL2, SCP2, HMGXB4, SUPV3L1, TEKT4, GPR83, TANC1, NEB, CACNA1G, CD86, STS, SLC10A7, KIR2DL4, ACAN,
CEP152, MAP3K14, NOTCH2NLA, VWA3B, SMYD5, FCRL2, ZNF711, DPH3P1, GPR34, CYFIP2, PKIB, MYH2, VPS13D, CSN1S1, GABRE, ITIH6, USP26, TNNI2, KMT5A, ANKMY1, PREP, TNNI3K, RGS8, USP6, OR6F1,
NACA, NRCAM, INPP5B, ADGRL3, DLG2, IQGAP3, TNN, ZFYVE26, ULK1, PLEKHG6, FRS3, OR4C5, SOCS7, RELN, MTM1, KDM4C, NPEPL1, OTOF, DACH1, TAS1R3, DCHS2, SPAG5, WSCD1, PHKA1, MYO5C,
FBXO10, DUOX1, RIMBP3, PAF1, CBX2, OR1S1, S100A11, ADAMTS19, PTGS1, KBTBD6, OR14C36, THEM5, SVOPL, TIMP2, PTGER3, FLG2, DNAJA1, CYP11B1, ZNF841, FHIP1B, GSTM3, CNGA4, LTF, UGT1A7, COL1A2,
FOLR3, XYLB, MCM8, MAPK4, ACAD11, OPHN1, METTL2B, H2BC26, ZNF467, NSD3, LRP1B, CTSF, EEF1D, PKD1L2, PPL, CWC22, PTPRD, POTEH, OR2B11, SGMS2, SERPINE3, NLRP3, MXRA5, ANKRD11, CLSTN1,
IKZF3, HMGB4, PDE4DIP, COL25A1, SYNPO2L, ILDR2, AMZ1, HTRA4, KIF9, ACY1, HERC6, GATA1, LRRD1, MYL4, SAMD4A, SYT13, TMPRSS12, CACNA1E, OR5T1, WWOX, EDA2R, FYB1, ABCC4, DROSHA, XIRP2

Set: NCI-H1944
disease: adenocarcinoma; non-small cell lung cancer (lung primary) (Cell Line Ontology, CLO_0008032)
